# Ell3 (elongation factor RNA polymerase II-like 3)

Organism: Mus musculus
Source: ChIP-Atlas target genes
Method: ChIP-seq peaks within 1 kb of the transcription start site, averaged over public experiments; at most 1,000 genes are listed

Genes ranked by mean peak score (1000):
Spink10, Fbxo38, Txndc15, Usp31, Lemd2, Farsa, Cdk5rap2, Slmap, Cradd, Prkcsh, Odad3, Psmb5, Tomm40l, Apoa2, Exosc2, Hacd2, Uqcrh, Lrrc41, Ccdc124, Tpgs1, Szrd1, Rcc1l, Slx4ip, Mkks, N4bp1,
Gtf3c6, Knstrn, Tor1a, Morf4l1, Zfp672, Sh3bp5l, Cep350, Khdc4, Usf1, Ndufb5, Mrpl47, Zfp37, Prpsap1, Supt5, Ech1, Rrm1, Tbl1xr1, Oga, A430005L14Rik, Mcmbp, Prepl, Camkmt, Ndrg3, Creld2, Alg12,
Ncdn, AU040320, Tssk6, Pcif1, Ndufa13, Vps35l, Kat7, Wsb2, Cd38, Pkm, Has3, Ap1g1, Oxa1l, Mettl3, Chtop, Map1lc3b, Zfp524, Fiz1, Tbc1d17, Akt1s1, Ptpa, Crat, Aars2, Exoc7, Trappc2b,
Neurog3, Zscan10, Foxh1, Caml, Kat6a, Zfp882, Nfyc, Ptma, Cldn6, Mrpl21, Ighmbp2, Zc3hc1, Srek1, Dync2i2, Taf5, Prr14, Eif4g2, Hsd17b11, Map2k5, Psmd7, Csrnp1, Txnl4b, Dhx38, Pcbp1, Deptor,
Ufc1, Ate1, Daxx, Narf, Cxxc1, Ube2i, Actr8, Sall4, Slc25a44, Nup35, Zc3h11a, Zbed6, Hspa8, Rcan1, Scyl3, Zfp710, Tmem94, Ms4a4d, Yy1, Rif1, Cln3, Ube2l3, Tra2b, Ndufs2, Tsc1,
Ttc17, Dedd, Mrpl39, Nanog, Atp2c2, Scd2, Bloc1s5, Pou5f1, Ccdc167, Mrpl44, Chfr, Napepld, Csde1, Pfdn1, Arnt, Dars2, Eef1ece2, Eef1akmt4, Alg3, Tmem101, Dgka, Ubr5, Srsf1, Tead2, Phb2,
Emg1, Tmem131, Ndufs7, Rps27rt, Rab13, Mrpl1, Ccdc174, Rsrc2, Kntc1, Git2, Bscl2, Phf21a, Miga1, Ube3b, Kctd10, Imp4, Vma22, Pdgfc, Ankrd37, Sox2, Osbpl11, Irf2bpl, Stx16, Nagpa, Scd1,
Trim7, Use1, Sf3b3, Cog4, Nr3c1, Acp2, Ap3d1, Cnnm2, Ube2j2, Tcea3, Mkrn3, Zbtb11, Hmga1, Pcbp4, Snrnp35, Msrb2, Mrps7, Gga3, Usp44, Kctd5, Igf2bp3, Foxr2, Utp20, Fam169b, Gadd45g,
Sspn, Timm44, Ube2g1, Ccdc25, Kdm3a, Calm2, Shc4, Bcam, Cuedc2, Pip4p2, BC052040, Eif4b, Drg2, Slc17a5, Ccdc57, Sfswap, Adgra2, Wdr46, Pfdn6, Slc39a9, Rab7, Erh, Rptor, Nars1, Slc6a16,
Pnisr, Gpatch3, Zzef1, Shoc2, Cyb5d2, Bbip1, Klhdc4, Wdr18, Rab28, Elovl6, Supt7l, Slc4a1ap, Pnpla6, Zc3h6, Cpeb4, Med23, Sdf4, Mrps31, B3galt6, Tbc1d9, Tango6, Tpd52, Slc39a4, Srrm2, Crkl,
Trap1a, Exd2, Dnajc7, Tfe3, Naa60, Bms1, Trim71, Ubiad1, Shld1, Med25, Wiz, Metap1d, Kmt2e, Plpbp, Tyw5, Maip1, Cdc16, Septin7, Eif4a1, Zfp143, Nsfl1c, Ccdc194, Pik3c3, Sphk2, Tab1,
AW209491, Ptprz1, Oplah, Gpbp1, G2e3, Rab33b, Pabpc1, Tbc1d14, Fblim1, Asxl1, Hnrnpa2b1, Banp, Adam19, Ptrhd1, Cenpo, Zcchc4, Lin28a, Mcm5, Cpsf4l, Rpl35a, Iqcg, Cdc45, Hsp90ab1, Tbl1x, Ptbp1,
Rpl34-ps1, Rpl34, Zbtb40, Ipo8, Fam169a, Yipf2, Timm29, Snrpd3, Ptcd2, Mrps27, Gucd1, St3gal2, Rbpj, Nme1, Rrp15, Phf8, Atp6v0c, Wdr75, Ap2b1, Tmem80, Deaf1, Ccdc142, Ints9, Hmbox1, Zzz3,
Fam162a, Mix23, Tnnt1, Mrps18a, Spry4, Cox10, Spred1, Hmx3, Cfl1, Thap1, Cep112, Zfp563, Srcap, Btbd8, Yod1, Uba52, Nudcd3, Srsf3, Otub1, Lyrm4, Fars2, Mtf2, Hcfc1, Dpy19l4, Rxrg,
Phf5a, Aco2, Pagr1a, Ubn2, Tsnaxip1, Ranbp10, Usp21, Ndc80, Cst3, Dpagt1, Tatdn3, Nsl1, Sumf1, Rbm34, Asmt, Adamts3, Prorp, Mff, Racgap1, Cstf2t, Alkbh3, Uspl1, Msh6, Ehd3, Ddost,
Galk2, Cops2, Son, Gart, Mettl16, Bmf, Pdss2, Rragd, Nfe2l1, Bdnf, Mllt10, Gm867, Dync1li2, Rpa2, Entrep3, Dnlz, Dnajc30, Bud23, Plcb3, Fam204a, Dus1l, Tor1aip2, Tor1aip1, Plec, Uba2,
Smc6, Gen1, Spred3, Kmt2c, Tial1, Mtg1, Nelfa, Slc27a2, Pip5k1a, Tma16, Gadd45gip1, Unc13a, Hnrnpul1, Cbx7, Kdm2a, Cdh1, Erf, Zfp617, Mov10, Kcnq2, Dhps, Oasl1, Fut9, Phf13, Ndufa2,
Ik, Zfp747l1, Trmt1, Rassf7, Pex3, Lmntd2, Adat2, Gid8, 1700008O03Rik, Rmi1, Pnrc1, Itgb3bp, Inppl1, Hnrnpk, Efcab7, Slc2a3, Ints14, Gatad2a, Fubp3, Cdk5rap1, Acsf3, Dlgap3, Zfp207, Tgfbr1, Ywhae,
Zbtb17, Trp53bp1, Zdhhc6, Vti1a, Gtf3c5, Fzd10, Tmed9, H2-DMa, Brd2, Chordc1, Fuz, Snap25, Kmt5b, Smim30, Usp30, Tmem203, Ndor1, Taf6, Cnpy4, Zfp747, Ndufb3, Hycc2, Pbld2, Hnrnph3, Gba1,
Acp6, Trp53rkb, Nup54, Znhit1, Plod3, Ndufs1, Ist1, Eef1b2, Ssbp3, Rtn2, Hdac2, Fbxl20, Eral1, Sirt2, Nfkbib, Tmprss12, Tmed10, Sulf1, Bcl9l, Gid4, Mmp25, Cic, Psmg3, Aip, Tmem242,
Knl1, Lin28b, Itsn2, Hemk1, Cdx1, B4galt3, Trp53rka, Znrf1, Pcid2, Cul4a, Cmklr2, Fig4, Cacybp, Ak9, Fpgs, Zfp687, Sema6a, R3hdml, Mtx1, Coq9, Ciapin1, Rad23a, Usp32, Psmb1, Hps5,
Gtf2h1, 4930426D05Rik, Nob1, Rpf2, Dmtn, Hspb1, Srp19, Peak1, Mrpl35, Hmg20a, Chchd2, Nmt1, Kdm5c, Dcaf10, Rab6b, Cnpy1, Strn3, Ap4s1, Syn1, Smarca1, Aftph, Cyrib, Mrpl36, Mpped2, Mkrn1,
Ints12, Gstcd, Apoe, Tet3, Sugct, Mplkip, Zfp668, Zfp646, Psmg1, Cfap44, Wdr77, U2af1l4, Psenen, Atp5pb, Ppp4r3a, Mrpl30, Mitd1, Tmem165, Mettl9, Zfp689, Ccar2, Zfp467, Zcrb1, Pphln1, Cecr2,
Trip12, Fbxo36, Ankrd34c, Pih1d2, Nkapd1, Itm2c, Dcp1a, Smarca4, Prmt7, Naa16, Zc3h4, Rad21, Pafah1b1, Otulin, Tsc22d1, Frzb, Dmap1, Wbp11, Slc25a1, Lsg1, BC049715, Stmn1, Smyd5, Sec23b, Kdm2b,
Fam13c, Eif5, Zfp961, Rasgrp2, Ep300, Slc25a26, Hnrnph1, Slc6a7, Rpl13a, Lars2, Ahdc1, Elob, Unkl, Etv1, Caprin1, Zfx, Sh3bp1, Prmt5, Myo10, Tm9sf4, Sec13, Ppp2ca, Lrriq4, Lrrc34, Trit1,
Trim25, Celsr3, Catsperg1, Tyw3, Pfkm, Cryz, Acin1, Set, Ppp1r7, Pask, Gabpb2, 4833439L19Rik, Eapp, Cerkl, Rgs12, Pafah1b3, Dnajc8, Dlg3, Atp5if1, Zfhx3, Vps33a, Spdye4b, Rbak, Phactr4, Cluh,
Cdc42bpa, Rala, Zbtb4, Ptk7, Pex19, Kidins220, Spg11, Slc9a9, Zfp764l1, Zfp976, Fam193b, Rbx1, Mroh6, Hbp1, Sall2, Nup50, Man2c1, Abl2, Xkr6, Rpain, Alg8, Eif3e, Top3b, Sertad3, Necap1,
Trmo, Nbea, Hemk2, Mcf2l, Letmd1, Fxr1, Cerk, Il17d, Gsk3b, Trim72, Ppp1r21, Mios, 5730455P16Rik, Yars1, Speg, S100pbp, Plekhg5, Dnaja3, Setdb1, Prrc2a, Med13, Cirbp, Zfp868, Ywhag, Ndufa12,
Vps25, Ift56, Srp72, Sntb2, Sfpq, Ino80b, Rsph4a, Rbm15, Mllt6, Rbm25, Abraxas2, Zfp11, Scfd1, Setd3, Cul9, Ccnk, Srek1ip1, Cwc27, Ubap2, Thap4, Rara, Atg4b, Zfp764, Mtbp, Mrpl13,
Cipc, Fam222b, Csnk1d, Anapc10, Abce1, Zfp36, Syne1, Pias1, Cass4, Wdr36, Naa15, Kmt2b, Ggn, Uqcrb, Slc12a4, Rpl7l1, Ramacl, Uba5, Commd2, Ccdc60, Actr3, Acad11, Cfap298, L1td1, Klhl34,
Faf2, Cyp4f15, Sass6, Rpap1, Csrp1, Capza1, Tti1, Tia1, Slc10a7, Rprd1b, Rnh1, Rbmxl1, Gm20346, Bcl11a, Rexo4, Esrp1, Tlk2, Rnf5, Hnrnpm, Rabl6, Orc4, Naca, Mbd5, Vps51, Eid3,
Tbc1d7, Pigl, Ncor1, N4bp2l2, Hnrnpdl, Zfp433, Tbkbp1, Itfg2, Gm32687, Irx2, Slc5a6, Pelp1, Itpka, Fut8, Bnip1, Atraid, Septin2, Hdlbp, Rims2, Prrc1, Padi4, Tmem222, Raf1, Kansl2, Sfi1,
Uqcc2, Mrpl58, Ift38, 1700037C18Rik, Rab34, Ppip5k2, Gin1, En2, Slc38a2, Rpl23a, Oas1g, Lyrm7, Bcl2l13, Mrpl11, Haus1, Atp5f1a, Slc25a4, Kat8, Slc39a7, Six5, Rxrb, Apc, Pkdcc, Gpr137, Bad,
Arhgef5, Tzmp1, Ralgps2, Cnot1, Rhbdd3, Mtmr10, Ewsr1, Dhx30, Atp5mf, Taco1, Rac1, Puf60, Nt5c3, U2surp, Krr1, Cep15, Kpna6, Hnrnpr, Hmgxb4, Dsg2, Atg14, Zfp977, Uba3, Ell, Ppp4r2,
Kcnb1, 2310057M21Rik, Spry2, Prdx6, Phf10, Ndufa9, Ube2k, Tmem17, Smim14, Dnmt3l, Sarnp, Prkdc, Ormdl2, Mrps11, Mrpl46, Mcm4, Gimap9, Pcf11, Tepsin, Plcxd1, Pde7a, Ndufaf8, Mrpl45, Lrrtm3, Gtf2i,
Ddx47, Ppp1r12b, Mpc2, Gjc1, Dcaf6, Spout1, Fra10ac1, Clk4, BC049762, Ube4b, Tgif1, Stard6, Ptpn12, Mtx3, Edc4, 4930503L19Rik, Champ1, Ap3s2, Lgals1, Glul, Gapdh, Usp9x, Rbm19, Cbs, Sec22b,
Rad54l2, Proser1, Nhlrc3, Mphosph6, Nus1, Med1, Ccnd1, Sdhc, Mpz, Katnb1, Tcf7l1, Rsbn1l, Arhgap12, Plxdc2, Fem1a, Ndufs3, Mrpl52, Lrrn4, Kbtbd4, Rpl29, Rbm38, Pou2f1, Mrpl9, Spata31d1b, Opa1,
Mlec, Golga3, Chst5, Wdr82, Rps29, Fam219b, Tceal8, Fancl, Chrd, Zfp532, Syt11, Sdhb, Klhl20, Washc4, Mical1, Mdm4, Ldb1, Gatb, Eif5a, Abcg2, Tfeb, Srsf2, Rfx1, Pwwp2b, Mfsd11,
Ddx17, Tmem40, Snrnp27, Raver1, Mllt1, Gtf2ird1, Ccnjl, C9orf72, Wdr25, Wars1, Serpine1, Pald1, Ing4, Cnot10, Ubtf, Tubb5, Ptpn9, Smg8, Slirp, Slc33a1, Nrp, Eci1, Alkbh1, Agk, Tob1,
Cnot2, Atxn7l3, Rbm26, Mta3, Mettl22, Glg1, Cbln3, Trir, Rnf125, Pcgf2, Mpzl3, Arhgap42, Zcchc10, Mrps14, Dmc1, Ankrd13c, Prkg1, Msantd3, Itgb8, Rgs3, Mkrn2, Mkln1, Ikzf5, Coa4, Acadsb
